Disease: enterokinase deficiency
Species: Mus musculus
Database: Alliance of Genome Resources disease annotations
Description: An intestinal disease characterized by early-onset failure to thrive, edema, hypoproteinemia, diarrhea and fat malabsorption that has material basis in homozygous or compound heterozygous mutation in the TMPRSS15 gene on chromosome 21q21.1.
Identifier: DOID:0111667
Synonyms: congenital enterokinase deficiency; congenital enteropathy due to enteropeptidase deficiency; deficiency of enteropeptidase; enteropeptidase deficiency; TMPRSS15-RELATED CONDITION; TMPRSS15-RELATED DISORDERS
Parent terms: is a autosomal recessive disease; is a intestinal disease; is a inherited metabolic disorder
Evidence codes: IEA electronic annotation

Associated genes (1):
- Tmprss15 (transmembrane protease, serine 15): implicated via orthology, IEA based on TMPRSS15 (Hsa)
